GO term: regulation of T cell anergy
Species: Homo sapiens
Database: Gene Ontology annotations
Description: Any process that modulates the frequency, rate, or extent of T cell anergy.
Identifier: GO:0002667
Synonyms: regulation of T lymphocyte anergy; regulation of T-cell anergy; regulation of T-lymphocyte anergy
Parent terms: is a regulation of T cell tolerance induction; is a regulation of lymphocyte anergy
Regulates: regulates T cell anergy
Child terms with annotated genes: positive regulation of T cell anergy (2)
Aspect: biological process
Evidence codes: IEA electronic annotation; IMP mutant phenotype; ISS sequence or structural similarity

Genes annotated directly (4):
- CLC (Charcot-Leyden crystal galectin): involved in, IMP PMID:17502455
- FOXP3 (forkhead box P3): involved in, ISS; IEA
- HLA-B (major histocompatibility complex, class I, B): involved in, IMP PMID:20008523
- PHLPP1 (PH domain and leucine rich repeat protein phosphatase 1): involved in, IEA

Further genes annotated to more specific terms (2):
LILRB4, NR5A2
